Organism: Homo sapiens
Source: Harmonizome dataset GO Biological Process Annotations 2025
Set type: biological process
Association: gene-biological process associations from curated gene annotations
Measurement: association by literature curation

Genes (15):
ESPN, EZR, FXYD5, MAP4K4, MINK1, NHERF1, RAP1A, RAP1B, RAP2A, RAP2B, RAP2C, RAPGEF2, RAPGEF6, STK26, TNIK

Set: microvillus assembly
Formation of a microvillus, a thin cylindrical membrane-covered projection on the surface of a cell. (Gene Ontology, GO_0030033)
Link: http://amigo.geneontology.org/amigo/term/GO:0030033
